Organism: Homo sapiens
Source: Harmonizome dataset CCLE Cell Line Gene Mutation Profiles
Set type: cell line
Association: gene-cell line associations by mutation of gene in cell line
Measurement: gene mutation by hybrid capture sequencing

Genes (122):
AAK1, ACACA, ACVRL1, ADAM28, ADCK1, ADGRG4, AKAP12, AKAP9, ALPK2, ARAF, ARHGEF12, ASPH, BAP1, BCR, CACNB2, CARD10, CDC42BPB, CDC5L, CDK11B, CDK13, CDK7, CEP43, CHD1, CHD9, CHRNA3,
CLTCL1, COL1A1, CREBBP, CYP1B1, DNAH8, EIF4E, EIF4G1, EPHA6, ETV1, EXT1, F8, FASTK, FGFR3, FLI1, FLT4, FMN2, FN1, GCNT2, GRIA3, GUCY2C, HIF1A, HNF1A, HNF1B, HSP90B1, HSPB8,
HUNK, ILK, ITGB1, ITIH6, ITPR1, ITPR2, KIT, KLK7, KPNA5, LIFR, LMNA, LTO1, MAF, MAML3, MAP2K6, MAP3K1, MAP3K14, MAP3K5, MAP4K4, MAPKAPK5, MECOM, MSH3, MSH5, MTMR11, MYLK3,
NCAM1, NCOA3, NEK3, NLK, NOS2, NOTCH2, NOTCH3, NPR1, NR1H2, NR1H3, P2RX7, PAK1, PAPPA, PAX3, PAX5, PDGFRA, PIK3C2G, PIK3CB, PKHD1, POU2AF1, PRAME, PRKACA, PRKCZ, PRKDC, PRP4K,
PSIP1, PTPN11, RARA, RECQL4, ROCK1, ROS1, RPS6KC1, SGK2, SOX10, SSU72, SSX4, STK31, TEC, TEK, TMEM123, TNRC6B, TP53, TP53BP1, TPR, TTN, VEGFC, WDHD1

Gene list: NCIH211
Human small cell lung cancer cell line. (BRENDA Tissue and Enzyme Source Ontology, BTO_0004427)
